Gene set: PMC2832144__F11
Species: Homo sapiens
Database: Harmonizome dataset PFOCR Pathway Figure Associations 2023
Description: Proposed model for the signal transduction pathways involved in TGFB1-mediated fibroblast-myofibroblast differentiation (Pathway Figure Optical Character Recognition, )
Study: PMC2832144
Link: https://pfocr.wikipathways.org/figures/PMC2832144__F11.html
Set type: pathway

Genes (7):
- CD44 (CD44 molecule (IN blood group))
- EGF (epidermal growth factor)
- EGFR (epidermal growth factor receptor)
- HAS2 (hyaluronan synthase 2)
- SMAD2 (SMAD family member 2)
- SMAD4 (SMAD family member 4)
- TGFB1 (transforming growth factor beta 1)
